GO term: steroid 17-alpha-monooxygenase activity
Species: Danio rerio
Database: Gene Ontology annotations
Description: Catalysis of the reaction: a C21-steroid + O2 + reduced [NADPH--hemoprotein reductase] = a 17alpha-hydroxy-C21-steroid + H+ + H2O + oxidized [NADPH--hemoprotein reductase].
Identifier: GO:0004508
Synonyms: steroid 17-alpha-hydroxylase activity; steroid 17-alpha-hydroxylase-C17-20 lyase activity
Parent terms: is a steroid hydroxylase activity; is a oxidoreductase activity, acting on paired donors, with incorporation or reduction of molecular oxygen, reduced flavin or flavoprotein as one donor, and incorporation of one atom of oxygen
Aspect: molecular function
Evidence codes: IBA biological aspect of ancestor; IDA direct assay; IEA electronic annotation

Genes annotated directly (1):
- cyp17a1 (cytochrome P450 family 17 subfamily A member 1): enables, IDA PMID:25533464; IEA; IBA
